Transcription factor: ZNF490 (zinc finger protein 490)
Species: Homo sapiens
Database: ChEA3 tissue library, brain
Content: genes co-expressed with the factor in samples of this tissue

Co-expressed genes (300):
IKZF3, TCF23, RDH16, KIR3DX1, TNFRSF9, RP11-307A17.2, RP11-749H20.3, KLRD1, SLC30A2, CCL28, CATSPERB, GGT6, RP11-153M7.3, ZC3H11D, HSD17B2, SPN, HCAR1, ALPK1, LINC02898, SACK1F, RP11-10O17.1, HTN1, KCNK6, AMD1P4, PARP15,
PDE6A, HELB, PRRG4, LDHAL6CP, ZNF891, SLC15A1, TOGARAM2, KCNE4, ANKLE1, C4BPB, NIBAN3, GSTO2, TCAF2, SEC14L6, CTC-281F24.3, ADGRE2, OLA1P3, SLFN12L, RP1-76C18.1, F2RL3, ZC3H12D, TOR1AIP2, KCNJ5, RASEF, RNF125,
ARHGAP15, SLC39A4, SH2D3A, GADL1, ZNF286A, ZNF793, SPATA6L, PTGIR, TMEM236, EYS, GALR1, FCAR, DELEC1, CTCFL, RP11-484L7.2, AP006285.1, AP006285.2, CFAP69, SIGLEC10, REXO1L1P, CA5A, ACSM2A, CYSLTR1, ZNF969P, WTIP,
CASP14, POTEC, SHISAL2A, TMEM182, ZNF670-ZNF695, GTF2IP7, PKD1L2, ACKR2, AKR1B15, KLRK1, TMEM212, C5AR2, AL023806.1, FBXO48, ADH4, UGT1A1, TLCD2, AP002962.1, CYP4F8, GSDMA, EFCAB3, LRRC74B, MORN3, ANKS4B, TECRL,
CCDC125, CASP10, GBP4, KYNU, APELA, CIROZ, RP11-568K15.1, PTPN7, ZNF774, CHP2, AC016712.1, CTD-2554C21.2, WDPCP, C1orf167, CNKSR3, MPV17L, TRIM72, PCDHA4, C4orf36, ADAM29, PLIN5, SLC22A25, CYB5R5, NXNL2, NANOG,
ZNF716, TRIM73, SLC14A2, TRA2A, CYP1A2, DPYSL2, METTL21EP, ITK, AC008072.1, CTD-2206N4.4, CCDC122, NUGGC, AP5S1, KCNMB1, PCDHGA8, MEIOC, ZNF506, UGT2A1, EPPIN, SLC5A1, LILRA2, ATP8B3, ATP10B, MYLK3, RP11-44F14.1,
GSG1, PGBD4, SYNE3, RP11-286N22.8, MRLN, HTRA4, TRAPPC3L, ASB3, ZNF383, MYOM3, FGD2, NOS1, TBC1D32, ZBTB8B, CELA3B, C1orf56, NCMAP, DAAM1, KIAA2012, CLNK, CFAP107, STAG3L3, ACOT11, ARL17B, GABPB2,
CA5B, CYP3A5, RP5-1000K24.2, SERPINA10, TMEM105, OPRM1, RP11-386I23.1, MR1, PCDHA9, ZNF785, MAP1B, XAF1, USHBP1, LRRC57, NCKAP1L, PROSER3, ABCA9, MRPS17P1, ZNF486, FER1L5, OR7D2, CABP4, IL12RB1, PHC3, THRAP3,
DAPK2, TSLIG3C, ADGRD2, LCLAT1, FOXL2NB, DYNAP, OPRD1, ERVW-1, ACSM2B, FMO5, MDM4, C2orf81, CDKL1, TPH2, ZNF665, AL365202.1, DUOX2, TAS2R4, SLC47A1, TIGD1, AC008565.1, CCDC200, SLC37A2, MZB1, AC156455.2,
RP11-526A4.1, IQCF3, CSNK1A1, LSM12, TM4SF20, BCAS4, SLC35A3, AC004076.7, TPTE2P2, HAVCR2, RPS6KA5, ACTR3C, NPFFR1, IL21R, ASZ1, PRDM14, KLF8, RP11-455G16.1, CSPG4P12, CPN2, CNOT9, TMEM40, MTO1, TMEM154, C6orf132,
ZSCAN30, ADGRF1, LPAL2, STMND1, HTR3B, WHAMMP3, RP11-169L17.3, SGK3, MARCKSL1P2, PTBP2, MTPAP, RP11-9J18.1, SULT1B1, FYB2, LY9, CRLF3, HTN3, POLR2J3, SLC9A4, STRN3, GLB1L3, PUS7L, P2RX4, ODF2L, EYA3,
SCIN, TMPRSS4, NDE1P2, SLC25A45, ATP6V0D2, RP11-124L9.2, CFAP221, CLEC4C, TMEM33, FAM221A, ACOXL, KCNA7, HPSE, PPP5D1P, C12orf60, IYD, INSL6, ZNF562, FNIP1, ANKRD10, ABHD12B, NLRP12, ZNF674, ARID2, ZNF430
